# hsa-miR-584

Organism: Homo sapiens
Source: Harmonizome dataset TargetScan Predicted Conserved microRNA Targets
Set type: microRNA
Association: target gene-microRNA associations predicted using conserved miRNA seed sequences
Measurement: association by computational motif search

microRNA 584. microRNAs (miRNAs) are short (20-24 nt) non-coding RNAs that are involved in post-transcriptional regulation of gene expression in multicellular organisms by affecting both the stability and translation of mRNAs. miRNAs are transcribed by RNA polymerase II as part of capped and polyadenylated primary transcripts (pri-miRNAs) that can be either protein-coding or non-coding. The primary transcript is cleaved by the Drosha ribonuclease III enzyme to produce an approximately 70-nt stem-loop precursor miRNA (pre-miRNA), which is further cleaved by the cytoplasmic Dicer ribonuclease to generate the mature miRNA and antisense miRNA star (miRNA*) products. The mature miRNA is incorporated into a RNA-induced silencing complex (RISC), which recognizes target mRNAs through imperfect base pairing with the miRNA and most commonly results in translational inhibition or destabilization of the target mRNA. The RefSeq represents the predicted microRNA stem-loop. [provided by RefSeq, Sep 2009] (NCBI Entrez Gene Database, 693169)

Genes (153):
CYP2J2, SETD1B, GANAB, NAA30, FREM1, CADPS, PRRX1, XPO7, UTP11, UBE4B, RBFOX1, DAND5, TUSC2, CCDC152, NDFIP2, SPOPL, MYRIP, NCOR1, THBD, PHACTR1, PPM1A, MEX3C, C18orf63, TTC13, ETF1,
SCAMP5, ENAH, PIGW, EXPH5, YKT6, REV3L, NUFIP2, FAM78B, ALDH1L2, HOXA11, TTYH3, TMEM248, FBXW11, ETV1, PTCH2, ETS1, MSI2, SAR1B, ZNF512B, SRSF5, MZT1, LRRTM2, APPBP2, TBC1D15, WIPI1,
PUM1, STAMBP, IREB2, ZNF629, MEX3B, KHDC4, UBE2B, NET1, PITX1, FZD7, SYT7, AFF4, DENND6A, CBLL1, HSPA13, SLC30A7, SANBR, STYX, OLA1, LDLRAD4, PAX7, CASK, BCOR, GPHN, ERRFI1,
WSB2, CAPRIN1, LACC1, HIF3A, FOXN3, PKD2, MTDH, IL33, OSBPL6, HNRNPH2, PATZ1, ASPH, MARCKS, LRP6, RABL6, GABRA4, FBXO11, ATG14, KCNMA1, ANKRD44, ZBTB44, TCF12, MAGT1, PTEN, BIVM,
PDGFA, RASGEF1A, XPR1, ELAVL2, HSPA5, TET3, PRKAA1, HNRNPU, HOMER2, PURB, ELL2, FEM1C, RAB4B, DYRK2, TGFB2, COG5, TMEM260, LRRC19, SLC5A3, PIGK, DNAJC6, NR1D2, LARP4B, PTP4A1, GAPVD1,
PGM3, CLEC5A, USP37, BCAP29, MMAA, SLAIN2, RORA, NCOA7, C21orf91, FBXO28, HAPLN1, ZIC1, PLAG1, PPP1R3B, STRN, EFCAB14, EML1, FBXL20, SP3, PHACTR4, SPRY4, CLYBL, DENND5B, RUNX1T1, SNX1,
SCAI, ATRN, DNAJC21

Link: http://www.targetscan.org/cgi-bin/targetscan/vert_70/targetscan.cgi?mirg=hsa-miR-584
